# bladder disease

Organism: Rattus norvegicus
Source: Alliance of Genome Resources disease annotations
Evidence codes: IDA direct assay; IEA electronic annotation; IEP expression pattern; IMP mutant phenotype

A urinary system disease that is located in the bladder.

Associated genes (10):
- Chrm3 (cholinergic receptor, muscarinic 3): implicated via orthology, IEA based on CHRM3 (Hsa)
- Elane (elastase, neutrophil expressed): implicated, IMP PMID:18165924
- Slc18a3 (solute carrier family 18 member A3): marker, IEP PMID:17229408
- Rgs3 (regulator of G-protein signaling 3): marker, IEP PMID:19689474
- Rgs2 (regulator of G-protein signaling 2): marker, IEP PMID:19689474
- Fgf2 (fibroblast growth factor 2): marker, IEP PMID:17763394
- Aifm1 (apoptosis inducing factor, mitochondria associated 1): implicated, IDA PMID:20879002
- Bad (BCL2-associated agonist of cell death): implicated, IDA PMID:23129268
- Rgs4 (regulator of G-protein signaling 4): marker, IEP PMID:19689474
- Casp12 (caspase 12): marker, IEP PMID:26370333

Further genes annotated to more specific terms (282):
Actl7a, Adcyap1, Adcyap1r1, Adra1a, Adrb2, Agtr1a, Agtr1b, Agtr2, Aif1, Akt1, Alox12, Amacr, Ang, Ang2, Apex1, Areg, Atp5mc2, Atp5mc2l1, Atp5mc2l2, Aurka, Axin1, Bax, Bax-ps2, Bcl2, Bcl2l1,
Bdkrb1, Bdnf, Birc5, Bmp4, Brca1, Ca2, Ca9, Camkmt, Casp3, Casp9, Cat, Cav1, Cbx7, Ccnd1, Ccnd3, Ccne1, Ccng1, Cd1d1, Cd40lg, Cd44, Cd82, Cd9, Cdc25a, Cdc25b, Cdh1,
Cdh13, Cdk1, Cdk2, Cdk4, Cdk6, Cdkn1b, Cdkn2a, Cdkn2b, Chek2, Chrna3, Col1a1, Col3a1, Col6a3, Comt, Crp, Csf1, Csf2, Csf3, Ctla4, Ctnna1, Ctnnb1, Ctsb, Cx3cl1, Cx3cr1, Cxcl1,
Cxcl10, Cxcl11, Cxcr2, Cyp19a1, Cyp1a1, Cyp1b1, Cyp2c24, Cyp2c55, Cyp2c66, Dapk1, Dnmt1, Dstyk, Dusp1, E2f1, Eef1e1, Egfr, Eln, Eno2, Ephx1, Erbb2, Erbb3, Erbb4, Ercc2, Esr2, Ezh2,
F2, Fanca, Fas, Faslg, Fgf1, Fgfr2, Fgfr3, Fhit, Fn1, Gja1, Gja5, Gsr, Gstm1, Gstm2, Gstp1, Gstt1, H19, Havcr1, Havcr1l1, Havcr1l2, Hif1a, Hk1, Hmbs, Hras, Hrasl1,
Hspa1a, Hspa1b, Htr2a, Icam1, Ifng, Igf1r, Igfbp3, Il18, Il1b, Il1rn, Il2, Il4, Il5, Jup, Kdm4a, Kdm4b, Kdm5b, Kdm6a, Kdr, Kiss1, Kit, Kras, Krt5, Lcn2, Lifr,
Lta, Map2k4, Mapk14, Mdm2, Mgmt, Mif, Mir152, Mir494, Mki67, Mlh1, Mmp1, Mmp13, Mmp1b, Mmp2, Mmp7, Mmp9, Mpo, Mre11, Msh2, Msh6, mt-Atp8, mt-Cytb, mt-Nd2, Mthfr, Mtor,
Mtr, Muc1, Muc2, Muc5ac, Muc5b, Myc, Myocd, Nat1, Nat2, Nat3, Ncstn, Ngf, Ngfr, Nme1, Nme2, Nme2-ps1, Nos2, Nos3, Nqo1, Nrg1, Nrip1, Optn, Pax2, Penk, Phb1,
Plau, Plk1, Pmf1, Pms2, Pparg, Prkca, Pten, Ptger4, Ptgs2, Ralbp1, Ralbp1l1, Rassf1, Rb1, Rela, Retn, Rhoa, Robo2, Rras, Rras2, Rrm2, Runx3, S100a8, S100a9, S100b, Serpine1,
Sf3b1, Sfn, Sfnl1, Slc11a1, Slc3a1, Slc7a9, Smad4, Socs1, Sod1, Sod2, Sox17, Sox4, Sparc, Spink1, Spink1l, Spp1, Srsf9, Stat6, Sult1a1, Tacr1, Tbx18, Terc, Tert, Tff1, Tgfbr1,
Thbs1, Timd2, Timp1, Timp2, Timp3, Tlr2, Tlr5, Tnf, Tnfrsf10b, Tnxb, Top2a, Tp53, Tp63, Tp73, Tph2, Trim29, Trpa1, Trpv1, Tymp, Tyms, Ube2i, Upk3a, Vcam1, Vegfa, Vegfc,
Vegfd, Vhl, Wif1, Wnt7b, Xdh, Xrcc1, Zng1a

Identifier: DOID:365
Synonyms: bladder diseases; urinary bladder disease; urinary bladder diseases
Parent terms: is a urinary system disease
Child terms with annotated genes: overactive bladder syndrome (11); bladder exstrophy (1); congenital megabladder (1); neurogenic bladder (1); urinary schistosomiasis (4); bladder neck obstruction (12); cystitis (51); female stress incontinence (1); Urinary Bladder Neoplasm (198); cystinuria (3); vesicoureteral reflux (25)
